EYA3
Homo sapiens, Harmonizome dataset Pathway Commons Protein-Protein Interactions

EYA transcriptional coactivator and phosphatase 3. This gene encodes a member of the eyes absent (EYA) family of proteins. The encoded protein may act as a transcriptional activator and have a role during development. It can act as a mediator of chemoresistance and cell survival in Ewing sarcoma cells, where this gene is up-regulated via a micro-RNA that binds to the 3' UTR of the transcript. A similar protein in mice acts as a transcriptional activator. Alternative splicing of this gene results in multiple transcript variants. [provided by RefSeq, Sep 2013] (NCBI Entrez Gene Database, 2140)

Link: http://www.ncbi.nlm.nih.gov/gene/2140
Set type: interacting protein
Association: protein-protein associations from low-throughput or high-throughput protein-protein interaction data
Measurement: association by data aggregation

Genes (11):
- ATM (ATM serine/threonine kinase)
- DACH1 (dachshund family transcription factor 1)
- SKI (SKI proto-oncogene)
- H2AX (H2A.X variant histone)
- SIX5 (SIX homeobox 5)
- CDK2 (cyclin dependent kinase 2)
- UBC (ubiquitin C)
- SIX1 (SIX homeobox 1)
- ZDHHC17 (zDHHC palmitoyltransferase 17)
- SIX2 (SIX homeobox 2)
- SIX4 (SIX homeobox 4)
